Organism: Homo sapiens
Source: DSigDB
Evidence: PubChem bioassay activity

Targets (12):
- ALDH1A1 (aldehyde dehydrogenase 1 family member A1): Potency 7.0795 uM; Potency 12.5893 uM; Potency 19.9526 uM
- ATAD5 (ATPase family AAA domain containing 5): Potency 1.8349 uM
- CBX1 (chromobox 1): Potency 28.1838 uM
- EHMT2 (euchromatic histone lysine methyltransferase 2): Potency 3.5481 uM; Potency 3.9811 uM; Potency 12.5893 uM; Potency 14.1254 uM
- LMNA (lamin A/C): Potency 28.1838 uM
- MAPT (microtubule associated protein tau): Potency 0.5012 uM; Potency 0.8913 uM; Potency 1.5849 uM; Potency 2.2387 uM
- MPHOSPH8 (M-phase phosphoprotein 8): Potency 10.6213 uM; Potency 28.1838 uM
- NPC1 (NPC intracellular cholesterol transporter 1): Potency 1.4581 uM
- RAB9A (RAB9A, member RAS oncogene family): Potency 3.6626 uM
- SMN2 (survival of motor neuron 2, centromeric): Potency 3.1623 uM; Potency 11.2202 uM
- TDP1 (tyrosyl-DNA phosphodiesterase 1): Potency 11.2202 uM; Potency 12.5893 uM; Potency 16.3601 uM
- YWHAG (tyrosine 3-monooxygenase/tryptophan 5-monooxygenase activation protein gamma)

Compound: SU 4312
